Organism: Homo sapiens
Source: Enrichr library lncHUB lncRNA Co-Expression
Set type: genes whose expression correlates most with the named gene across public RNA-seq samples
Resource: https://amp.pharm.mssm.edu/lnchub/

Genes (100):
- SLC6A15 (solute carrier family 6 member 15)
- RGS12 (regulator of G protein signaling 12)
- MYEF2 (myelin expression factor 2)
- ANXA5 (annexin A5)
- ST3GAL4 (ST3 beta-galactoside alpha-2,3-sialyltransferase 4)
- CA14 (carbonic anhydrase 14)
- RENBP (renin binding protein)
- SDCBP (syndecan binding protein)
- PRAME (PRAME nuclear receptor transcriptional regulator)
- STX7 (syntaxin 7)
- CDK2 (cyclin dependent kinase 2)
- TNFRSF14 (TNF receptor superfamily member 14)
- C10orf90 (chromosome 10 open reading frame 90)
- PPT2 (palmitoyl-protein thioesterase 2)
- ZNF106 (zinc finger protein 106)
- FMN1 (formin 1)
- OCA2 (OCA2 melanosomal transmembrane protein)
- CABLES1 (Cdk5 and Abl enzyme substrate 1)
- LZTS1 (leucine zipper tumor suppressor 1)
- GLMP (glycosylated lysosomal membrane protein)
- MYO10 (myosin X)
- MAP3K11 (mitogen-activated protein kinase kinase kinase 11)
- GAPDHS (glyceraldehyde-3-phosphate dehydrogenase, spermatogenic)
- BIRC7 (baculoviral IAP repeat containing 7)
- OSTM1 (osteoclastogenesis associated transmembrane protein 1)
- ASB11 (ankyrin repeat and SOCS box containing 11)
- PHACTR1 (phosphatase and actin regulator 1)
- MAD1L1 (mitotic arrest deficient 1 like 1)
- CCDC140 (CCDC140 long non-coding RNA)
- TMEM201 (transmembrane protein 201)
- PLXNC1 (plexin C1)
- SLC6A17 (solute carrier family 6 member 17)
- TEKTIP1 (tektin bundle interacting protein 1)
- TRPV2 (transient receptor potential cation channel subfamily V member 2)
- LRRN4CL (LRRN4 C-terminal like)
- TRIM51 (tripartite motif-containing 51)
- ABCB5 (ATP binding cassette subfamily B member 5)
- TBC1D7 (TBC1 domain family member 7)
- TMEM229B (transmembrane protein 229B)
- MYO5A (myosin VA)
- MFSD12 (major facilitator superfamily domain containing 12)
- SNCA (synuclein alpha)
- SOX10 (SRY-box transcription factor 10)
- FARP2 (FERM, ARH/RhoGEF and pleckstrin domain protein 2)
- AP1S2 (adaptor related protein complex 1 subunit sigma 2)
- TRIB2 (tribbles pseudokinase 2)
- ARMC9 (armadillo repeat containing 9)
- FAM53B (family with sequence similarity 53 member B)
- GPR137B (G protein-coupled receptor 137B)
- GPR143 (G protein-coupled receptor 143)
- MIMS2 (mitochondrial inner membrane structural 2)
- S100A1 (S100 calcium binding protein A1)
- IGSF11 (immunoglobulin superfamily member 11)
- SNX8 (sorting nexin 8)
- OR7A5 (olfactory receptor family 7 subfamily A member 5)
- PARVB (parvin beta)
- FAM167B (family with sequence similarity 167 member B)
- RTTN (rotatin)
- R3HCC1L (R3H domain and coiled-coil containing 1 like)
- GYPC (glycophorin C (Gerbich blood group))
- HPS4 (HPS4 biogenesis of lysosomal organelles complex 3 subunit 2)
- ST6GALNAC2 (ST6 N-acetylgalactosaminide alpha-2,6-sialyltransferase 2)
- P2RX7 (purinergic receptor P2X 7)
- TFAP2A (transcription factor AP-2 alpha)
- TRPM1 (transient receptor potential cation channel subfamily M member 1)
- SLC45A2 (solute carrier family 45 member 2)
- STK32A (serine/threonine kinase 32A)
- SGCD (sarcoglycan delta)
- BIN3 (bridging integrator 3)
- CHCHD6 (coiled-coil-helix-coiled-coil-helix domain containing 6)
- TSPAN10 (tetraspanin 10)
- RGS20 (regulator of G protein signaling 20)
- MITF (melanocyte inducing transcription factor)
- PKNOX2 (PBX/knotted 1 homeobox 2)
- CAPN3 (calpain 3)
- EXTL1 (exostosin like glycosyltransferase 1)
- RAB38 (RAB38, member RAS oncogene family)
- TBC1D16 (TBC1 domain family member 16)
- VAT1 (vesicle amine transport 1)
- SLC24A5 (solute carrier family 24 member 5)
- PLOD3 (procollagen-lysine,2-oxoglutarate 5-dioxygenase 3)
- PMEL (premelanosome protein)
- CLCN7 (Cl-/H+ antiporter 7)
- ALX1 (ALX homeobox 1)
- MRPL44 (mitochondrial ribosomal protein L44)
- ST3GAL6 (ST3 beta-galactoside alpha-2,3-sialyltransferase 6)
- ABCD1 (ATP binding cassette subfamily D member 1)
- TYR (tyrosinase)
- ACCSL (1-aminocyclopropane-1-carboxylate synthase homolog (inactive) like)
- MLANA (melan-A)
- MMP17 (matrix metallopeptidase 17)
- GYG2 (glycogenin 2)
- PIR (pirin)
- WDR81 (WD repeat domain 81)
- TYRP1 (tyrosinase related protein 1)
- PAX3 (paired box 3)
- HPS5 (HPS5 biogenesis of lysosomal organelles complex 2 subunit 2)
- KCNAB2 (potassium voltage-gated channel subfamily A regulatory beta subunit 2)
- CD63 (CD63 molecule)
- IRF4 (interferon regulatory factor 4)

Set: LHFPL3-AS1
